ventricular trabecula myocardium morphogenesis
Homo sapiens, miEAA, miRPathDB GO Biological process mature

microRNAs (2):
- hsa-miR-296-5p
- hsa-miR-199a-5p
